Disease: holoprosencephaly 9
Species: Homo sapiens
Database: GenCC gene-disease validity submissions
Identifier: MONDO:0012563

Genes (1):
- GLI2 (GLI family zinc finger 2): moderate (autosomal dominant, Ambry Genetics); strong (autosomal dominant, Labcorp Genetics (formerly Invitae)) PMID:9006072 PMID:14581620; definitive (autosomal dominant, G2P)
